# ZHX2 (zinc fingers and homeoboxes 2) (part 1 of 5)

Organism: Homo sapiens
Source: GTRD 20.06
Method: at least one ChIP-seq meta-cluster of the factor in the promoter, -1000 to +100 bp from the transcription start site

Bound genes (13997):
AL023806.1, INO80, SEC61A2, KCNIP4, KNOP1, MGAT4A, MIR4309, NKAIN4, MT2A, PVR, KIF13A, ENSG00000279362, RBM7, TANGO6, PPIL2, LINC02851, MIR4281, USP22, BRWD3, LGALS4, TBL3, IFT22, RSL1D1, MIEF1, CSTPP1,
LINC01356, PDK2, KCNN2, CCNT1, SUSD3, TCEA1, AC022784.3, LTBR, AC104653.2, TNFRSF10B, PROSER1, 5S_rRNA, FLJ46284, BMPER, ENSG00000239926, RAPGEFL1, AP003119.3, IRF2BPL, PDZD8, SNRPG, MIR4710, GINS2, AC246785.3, ANKRD54, CHD8,
UPP1, LINC01600, ENSG00000196605, ANKIB1, OXNAD1, MAP3K12, ADAMTSL3, HEXB, SSBP3, LINC01990, PRELID3A, RPL9, EDF1, NCOA1, MIR3188, ENSG00000229237, COPB1, ADARB1, MEIG1, AC009403.2, MYLK, SMC1B, TTC1, SUOX, TOB2,
FBXO31, ENSG00000258082, TPRKB, LIMS1, ZNF574, MYL5, ITGB7, EIF3E, OCLN, AL592295.4, ATP11B, AC120024.1, LOC105371062, ENSG00000283234, DNAJB13, UBE2Q2P13, RAB3GAP2, LCMT1-AS1, RPSAP74, IL6R, HMGXB3, ANXA5, ENSG00000279040, CCDC17, AF213884.3,
TLE1-DT, UBA52, TATDN1, NBPF11, LOC124901405, F2, NCOR1, UCK1, C2-AS1, SLAIN1, PSMC3, NFE2L2, CCDC142, EHMT2, TRIM23, TIFA, DNASE1, MANEAL, COPS6, PIKFYVE, BUB3, NOL9, PHF20L1, DKK3, IBTK,
DGKG, ZNF841, P3H4, UBB, FLVCR1-DT, ENSG00000228175, MTF2, ENSG00000250801, STOX1, TGFBR3, CRY2, CLN8-AS1, LACTB2-AS1, TRPA1, ENSG00000251445, AP1M2, PTPN11, NARF-AS2, IPPK, LRRC8C, CEP19, ENSG00000262633, MLXIPL, CACNA1A, RASA4,
SLC26A2, C5orf15, RAB43, HDLBP, GOLGA4, ENSG00000240132, SHLD2P1, CYTH1, APCDD1L-DT, SAXO5, IGSF3, BCL2L13, TSGA10, CHMP6, LOC124902923, ENSG00000177337, SOS1, ENSG00000279673, RHNO1, RPP40, CFDP1, GPRC5B, TFAP4, ENSG00000258531, HRH3,
POLA1, PTAR1, ZW10, DUS1L, SMIM2-AS1, CEP83, RPS18, SNAP25-AS1, MIR503, TRIM16L, NDUFS7, FNIP2, PRR14, ENSG00000251550, STAM2, TOP3A, UBE2C, DRD2, LINC02204, HILPDA-AS1, LINC02454, LINC01770, GET4, ARHGAP18, SENP6,
QSOX2, ENSG00000240063, NTNG2, LGALS8, AC144450.1, JMJD7, TMEM209, ENSG00000270993, OSBPL8, SANBR, NLRX1, ALDH1A3-AS1, NOL6, AL137009.1, PES1, TENT4A, AC001226.1, CMIP, NXT2, ENSG00000267416, CYFIP1, ENSG00000239556, INSIG1-DT, CNRIP1, TMEM198,
OXR1, AKAP7, CFAP65, EXOSC2, XKR8, RTN4IP1, CEP126, UXT, Z93930.2, USP6NL, ZBTB49, GLIS3, RNF223, NRCAM, PHOSPHO1, LDHC, ASF1B, AC114488.3, BCCIP, TCEAL9, COL6A4P1, ZNF487, PYCR1, SPIRE1, ESS2,
CPNE7, FKTN-AS1, SDC4, AOX1, HNRNPLL, AC106028.2, GABBR1, FBXO9, TRABD, ENSG00000240216, ACACA, EIF2AK3, CSE1L-DT, PRRT2, VPS45, BTBD6, ARL4D, ENSG00000256825, ISYNA1, ZNF544, LMBR1L, AL662791.1, ENSG00000275674, FMNL2, ARHGAP31-AS1,
FBXO17, FUCA2, C16orf86, WBP11, SGPL1, GPR157, TRMT10C, KRABD4, KDM5B, BAP1, UHMK1, AF129408.1, NOP9, ENSG00000214077, GFI1, SFXN4, ALYREF, RNA5SP155, RBM42, JTB, GARRE1, ABHD5, ZNF691, ENSG00000234076, RNA5SP379,
KAZALD1, LPP-AS2, ENSG00000235420, FOSL2, APH1B, TESMIN, PPP6R1, UNC5B, PAK4, TICAM2, GPHRA, MMD, ENSG00000230641, ENSG00000268784, PAN2, SCAMP1, FSD1, SH3RF1, GAL3ST2, ENSG00000261549, DMTN, IL17D, CLK2, JTB-DT, ENSG00000181741,
HGFAC, ELOVL2-AS1, PGS1, MRPL47, ARPC1B, FLOT2, INTS1, SLC4A7, PUM1, THOC2, ZNF749, ODF2L, HKDC1, CCNY, CDK2AP1, SRP54, AC017048.3, ZNF555, AL160291.1, BCL2L12, AGA, FASTKD3, CRACD, AC134682.1, NSFL1C,
CNGA4, TESK2, YIPF3, IFT25, ENSG00000255073, ENSG00000271119, AC092535.4, WASF2, SRSF2, ARAF, RBMS1, ENSG00000249249, WNT1, ENSG00000258290, AC091588.1, KIF3A, FAM133B, GCLC, GFPT2, AC022098.2, NUP50, CPLX1, COL6A2, CRADD, ZNF581,
LINC00933, PLA2G15, GNL1, POP4, ENSG00000269533, SEC22C, AGR2, PPM1N, RBAK-RBAKDN, AC068898.2, ENSG00000234233, RPAP2, AC104758.2, ENSG00000259953, LRP4, STARD3, SRD5A3-AS1, RNF20, EFNA3, AKAP8, KDM1A, SLC5A6, AC026471.3, ENSG00000237004, LAMA1,
PDGFB, MTG2, MYCBPAP, CFAP206, ADRA1D, ENSG00000253111, ATRN, KRTAP2-4, NPHP4, DENND3-AS1, ARID4A, RPRD2, EIF4G2, MRPS22, CHD5, MTMR4, DPM2, LTBP3, ZNF774, RPL12, SH3BP4, ENSG00000063587, STAG3, AKTIP, ATP5MFP1,
LINC01586, TCF7L1, TCFL5, HMGN2, WDR90, RNF25, ENSG00000274322, DNER, FAM151B-DT, PPP1CC, KDSR, FAU, FOXA2, ENSG00000274922, SLC7A6, NAA25, TEX261, ENSG00000236352, RNU2-17P, CARD9, CACNA1F, PHF1, ENSG00000267321, DOLK, CREBL2,
WNT10A, PRAG1, DENND5B, GSTP1, ENSG00000283366, LYRM9, PIGW, AP002008.1, ATF6, MAN1A2, PABPC4L, EMC4, AC027644.3, ENSG00000279257, NDUFB6, AKAIN1, OSBP2, DDX50, PALM3, ENTREP3, BRSK2, NDUFA2, MIR4530, CDH16, YAP1,
FADS3, FTCD, PDLIM1, EP400, POLG2, AC073283.2, LINC00857, ZMIZ2, INGX, DDX6, AL133255.1, LINC02210, ENSG00000277072, NR2F2, ENSG00000254670, RRBP1, CWC22, ENSG00000234709, PTPN23, FBXL19, DHFR2, BHLHE40-AS1, ARMH3, POLD4, IMPDH2,
ABHD11, DSTN, LTN1, MSH3, MICAL3, RSPH1, GLCCI1, STARD3NL, SFSWAP, AC134349.1, UBE2V2, MAPKAP1, PYM1, KPNA2, CXCL12, C1orf167, ZNF830, LINC00667, B3GAT3, LOC100419859, ENSG00000230092, FXR2, MOB1B, RNU6-952P, MRPL52,
VPS26A, PSMD7-DT, GUSBP1, TNRC18, WDR97, TMEM242, ENSG00000272994, KCNQ1-AS1, SLC25A4, TMEM185A, TFAP2C, ANAPC2, ZNF239, LHFPL4, LOC101927377, SNX13, TMEM248, TMEM43, SLC25A22, CEACAM22P, ENSG00000231154, ARL2, ENSG00000268643, KCTD5, FOXJ3,
GLG1, VEGFB, AC118754.2, AC069213.1, ANKRD11, PIP4K2A, PDZD2, ABI2, GNA15-DT, NFE2L1-DT, COPS7B, ZNF585B, MIPEP, HEATR6, HDHD2, GRWD1, CFL1, RMI1, UQCRQ, H4C3, QTGAL, UBXN2B, PRKG2, AC005332.4, STAM,
SLC29A3, TMEM65, BTG3-AS1, ECI1, AC009309.1, ARHGEF18, PFKP, AHI1-DT, ENSG00000182347, FMC1, ACTR8, FHAD1, KRTCAP2, DNAJC17, LAT2, YIF1B, TSPYL5, MAPRE3, CCDC74B, SEC11C, TRADD, CASP8, MUTYH, HDAC6, ENSG00000223546,
ZNF347, PPIP5K2, SPART, PLAG1, SKA3, ZNF420, FHIP2B, ZNF34, MPHOSPH10, KCTD9, TREX2, SMG5, NFASC, LY6S-AS1, TMBIM1, WNT6, MTTP, AC025287.2, TNS3, MTM1, ENSG00000257921, SNORD60, AC013451.2, AC020978.6, TFR2,
ENSG00000228111, C10orf90, ENSG00000253603, ENSG00000235084, AC098934.4, RECQL4, RCAN2, EOLA2, LSM4, AL121944.1, ENSG00000203441, ARMCX5-GPRASP2, LAMA5, TTLL10, KCNAB2, TM7SF3, MEGF10, RPPH1, MFN1, BRK1, UQCC2, MREG, ENSG00000224277, ELK4, YIF1A,
ENSG00000234699, TTYH2, PRRC2C, SLC7A11-AS1, ME1, AP2B1, RHOD, LINC01686, SMU1, CRB3, WARS2-AS1, LOXL3, ENSG00000258655, SLC30A4, CDPF1, KIN, ATP6AP2, VAMP2, RNASEH2C, PPP1R10, ITFG2, ZNF576, CALCOCO1, ENSG00000279609, RASSF5,
RND2, MRI1, SLC22A23, SCAT1, TMEM205, EPS15L1, DYNC2I1, TEX14, RNU6ATAC32P, PRRX2-AS1, USP10, PGLS, TADA1, OGFOD1, SYCP2, CCDC14, AC009065.6, ZNF140, NUP50-DT, SMC5, PLCB4, DCDC2, CYBA, RNVU1-2A, SH3YL1,
NDUFA3, STUB1-DT, AP001160.3, ATP5MG, MSC, PEX6, ATP6V1G2, SLC26A1, SCYL3, RFC3, ADRA1B, MFSD6, ENSG00000226747, ENSG00000279930, HDHD3, UVSSA, PLEKHG4B, ORC5, KCTD20, WDR31, MTMR9, ENSG00000234193, GNB2, QKI, PRMT2,
ENSG00000278922, EOLA1-DT, LOC100506235, SACS, LDLRAD4, BLOC1S5-TXNDC5, COX10-DT, DENND5B-AS1, BRD3, CCT7, RAB5A, FLOT1, RPS19, CDC37L1-DT, ENSG00000226419, SLMAP, ZNF48, TM4SF1-AS1, ARCN1, ENSG00000276089, RLIG1, GFUS, FLJ33534, CLDN1, STKLD1,
FEZ2, AC009133.4, SUV39H2, ASCC3, DGKE, STX4, ATG3, AC019254.2, SHKBP1, DPY19L2P2, ADAMTS7P1, EPC1-AS1, PEX12, OSGIN2, VTA1, ENSG00000250762, AC044849.1, ULBP3, ZNF821, BRF2, TMPOP2, LRRC57, AC026461.3, TMEM200A, ATP6V1G1,
ENSG00000260101, ENSG00000247699, TNFRSF10C, GTF2IRD1P1, RHOBTB3, GGA3, SPATA20, MANBAL, RAB11B-AS1, ENSG00000255568, TELO2, SYMPK, PARP6, THAP9, PSMC4, TMCC3, AVPI1, EPC2, TMEM266, ENSG00000217094, MRPS35, CS, BUD23, RPL15, LINC01018,
SYNRG, EDC3, NSD1, VAPA, CDCP2, PTCH1, TSPYL4, CDC73, RNU6-92P, RNGTT, NEDD4, LRFN5, EP400P1, PSME4, VPS8, UBE2R2, AC027796.1, PSMB9, TAOK2, ENSG00000213032, DRC9, MTMR2, BRDT, SLC25A36, VTRNA1-1,
GBA2, AL354892.1, SNHG33, BTBD2, CARMIL1, SSC5D, ATP5F1C, SPOCK1, AC011455.1, TIMM29, ARHGAP11B-DT, MTO1, FOXA3, ZNF230, RSRC1, IAH1, GATB, LOC107986208, ENSG00000188185, LOC124900339, MIR3150BHG, PLCH2, ZNF517, MBP, MND1,
ARHGAP9, CDC20B, OPN4, AKNAD1, TPCN2, DDX41, ESF1, LINC00240, KIAA0513, ZDBF2, LINC01852, SPACA6, SUPT5H, NOB1, ENSG00000227790, NDST3, LRATD2, USP34, EIF4E2, ENSG00000228288, USP34-DT, NACA4P, AL121890.4, AC026458.2, ENSG00000264772,
SEC24A, NECTIN3, PRRT1B, ENSG00000283515, CCPG1, PRPSAP1, PRR14L, NUDT4, HTATSF1, SMARCC1, DPY19L2P3, AL138831.1, TMEM105, GDPD1, BBS1, GALNT10, ENSG00000244036, CAND1, U2AF1, ENSG00000244573, RC3H1-DT, TRPM6, TOR2A, TIMM8A, HIPK2,
ZSCAN25, POLD3, LINC02798, LARP4, CES2, TPGS2, NCAPH2, RNF40, HNRNPM, LOC105372969, SIRT7, BYSL, ZNF552, SLC39A8, IBA57, SNORC, CFAP298-TCP10L, ENSG00000250299, TIMM23B, MCM4, DLX3, SELENOT, PXN-AS1, ATP2A2, PDIK1L,
ZNF81, TET2, AC092468.1, TLN1, MRPS5, PROX1-AS1, SMG1P3, FKBP2, AC007663.3, SNAPIN, TENT5A, SPOUT1, PLEKHG5, WSCD2, GPD1L, EHD1, DIRAS2, EBF1, GRHL1, ISCU, ACSS3, ITGA4, AC005972.3, MARCHF1, RPL7P30,
STK32C, API5, CXCL16, ENSG00000279431, LIPE, PKIB, PIGZ, CLDN12, ELL2, UFD1-AS1, AC093152.1, RTN3, ENSG00000258012, PHF10, EIF5B, NR2E3, ENSG00000261423, ENSG00000257303, PCMTD2, AL161668.1, EEFSEC, LOC124900370, ASL, ZNF143, ZNF425,
CSNK2A2, CITED2, LINC02236, PPP1R16A, AKAP12, MIR6089, ATRX, MSI1, PIGT, RMP64, ZNF384, GLRA1, PPT1, TTBK1, RAB6A, RPLP2, TGFB2, NRTN, TBC1D13, NUBPL, LOC105372705, NDRG4, SMIM15, PDXDC2P, NDUFC2,
IFT88, DOK7, RNF34, MLF1, MMP11, ENSG00000274430, PPP1R12B, MAF, COX18, SYT12, HYAL2, PLGRKT, MYOF, SCFD2, GCN1, ENSG00000259164, SNHG19, NRXN2, ZNF582-DT, ZNF670, ZFP36, INTS9, ACOT13, CALM1, ZNF185,
ENSG00000271784, SCYL1, LIME1, TMEM151B, RN7SL160P, SLC12A5, NOP14, WNK2, FBXO39, RCOR3, TDH, BICDL1, AC005901.1, TEX10, LOC389602, MIR3621, LOC100996660, GOSR2, LATS2, CSTF3, MORN2, KMT5B, SYNJ2, RPL37A, ERCC1,
ALDH2, TIMP2, CNNM3, ETV3, MAPKAPK3, RBX1, LDLRAD3, COMMD8, HOXD8, MLLT3, POLA2, CFAP97D2, EXOC3L4, CDS2, ZMYND10, MAP2K6, COX17, C17orf113, TEDC2-AS1, SCAMP3, POLR2J, MSL3P1, UNKL, ZDHHC11, HPCAL1,
ENSG00000258457, GALNT11, TNIK, ENSG00000263809, ENSG00000229485, ENSG00000242242, GINS1, PACS2, USP16, MMACHC, LIMK2, MDP1, ENSG00000278778, ST8SIA2, FBXO25, DEPDC1B, FKTN, TANGO2, OTUD3, RAD9A, OTUD7B, LINC00898, DDX11L10, IRF7, LY6K,
TULP3, TMEM54, AL160313.1, ENSG00000243225, PARP16, SUMF2, PXDNL, PYGB, HECA, SBNO1, NTS, TFCP2, SMAD6, ENSG00000272146, KLHDC9, VAMP3, MINDY2, VAT1, C10orf88, SKIDA1, AC019211.1, SNX30, MTA2, TRMU, COA4,
AC091271.1, SLC66A3, RNPC3-DT, RAP2A, GANAB, GSTO1, CR1L, ENSG00000124593, TRMT9B, MARCHF11, RAB17, SPACA5, CFAP276, FNDC3B, TMEM203, ENSG00000262539, KCTD14, CBFB, NEMF, ENSG00000280194, PFN2, ATP6V0C, OPN3, AL358472.4, DNMT3A,
SMARCAD1-DT, ENSG00000225173, ENSG00000197182, ACBD3, ELAC1, ZMYND19, SLC6A12, ARID3A, ENSG00000142539, MILIP, RAB42, PSMD1, RAB21, RBMX, LIAS, SLC1A2-AS2, CIZ1, AC010542.5, ADIPOR1, AL356652.1, UBXN8, CTDSP1, TMA16, IL17B, AL445645.1,
ENSG00000244561, RPS21-DT, AC145285.3, GOLGA5, TAF4, TPCN1, TOMM40P4, MCC, GCNT3, ENSG00000272762, DNAJB14, CDIPTOSP, CTU2, AC008738.1, RWDD2B, LRRFIP2, GAPDH, SYNGR2, IL5RA, ZDHHC12, ENSG00000144455, SLFN13, LOC101927687, ANKRD46, ATPAF2,
AC093865.1, ZRANB2-DT, PPIG, MYC, LINC01229, BDH1, RNVU1-31, FLT3LG, JAGN1, RUBCN, CEP15, SUPT3H, MIB1, ENSG00000258465, ERGIC2, GATM, CKAP2L, SYNM, CLPP, SELENOK, PTPRH, MBTPS1, OSBPL5, PHF23, MTCL2,
PER2, AC002563.1, QNG1, PRICKLE2, STX11, RPS6KL1, AC104435.2, H4C16, CELSR1, TAOK1, PIGA, SLF1, PPIE, ENSG00000226425, UNC13B, MRPS2, EBLN3P, MEX3A, TCP11L2, SLC25A14, DNASE1L1, IRAG1-AS1, MED28, BZW1-AS1, DPAGT1,
CYP51A1, JUND, DCAF8, PPP2R5B, AC009093.6, USP39, FAM222B, TTC13, SRM, ENSG00000272459, SLC4A10, SPATA2, MFAP1, PAFAH2, CREB1, OPLAH, ALG12, IGF1R, RPL4, CPM, C11orf96, COLGALT1, CNPY3, SNORD26, TTC16,
WBP2NL, PTPN18, PTGDS, AIMP1, HINT2, HES6, MRTO4, LINC02015, AC008280.3, NR2F2-AS1, HS1BP3, ENSG00000278982, RABGGTA, SGMS1, CLEC16A, BRD9, FASTKD5, POMT1, RUNDC3A, KLHDC7B, INO80D, PRMT5, FANCL, CFAP43, DDX39A,
AC004241.4, SNORD59A, RHEB, GNB1-DT, BX072579.2, ENSG00000277809, ENSG00000255050, TUBA1C, ENSG00000270299, TAPBPL, UGGT1, AC106037.3, BFSP1, CYP2E1, THOP1, ZNF41, ENSG00000226604, ARHGAP33, GREB1L, WDR45, THAP4, TMX1, RAB11FIP5, EIF2AK1, ENSG00000226886,
ENSG00000279157, PIPOX, DNAJC18, NRBP1, ZHX3, VCAM1, ZNF444, AXIN1, TNFRSF8, PEX19, RPS19BP1, ATP1A1-AS1, IZUMO4, UBE2D4, PSMC6, REEP2, SRCIN1, EMID1, TMEM250, PPARGC1B, RNA5S12, FHL1P1, ACP1, LOC105370024, STRIP1,
CYP1B1, EGOT, ENSG00000258186, FUBP1, WASHC2A, NFKBIA, SP9, ENSG00000230521, NECAB2, GINS3, TYW2, ASPNAT, EMP1, ETHE1, DHPS, U2AF1L4, TUBB8P1, LINC01444, PGRMC2, TM9SF4, ARMH4, AC018529.1, CLNK, CHMP1A, DPP4,
PLLP, HNRNPL, LINC00922, GHITM, NFE2L1, RRP36, ZMYM6, RPL10, GGPS1, AC114730.1, NAT10, LCK, ENSG00000232117, PPP3R1, ABCB8, ENSG00000254427, SEPTIN7P1, RABGAP1L, ENSG00000259338, ENSG00000255533, HTT-AS, BMAL1, AL356859.1, TSTD1, DNAJC11,
ENSG00000279939, MIR153-1, ALKBH1, CAST, SDHAF1, ENSG00000279296, ENSG00000259132, GRIP1, LRRC59, LOC124904642, ANKRD20A5P, PI4K2A, TRAK1, METTL18, RAB4B, STOML1, NEK6, LARS2, ENSG00000249599, LPCAT1, NDOR1, PAQR3, ENDOG, ENSG00000254274, SMARCC2,
ENSG00000241146, PCDHGA6, RFX5-AS1, TMEM192, DDX59, POU3F1, C2CD5, RDH13, RPA3, GPR146, SYCE1L, PHEX-AS1, SCTR-AS1, SLC30A3, DFFB, ENSG00000232412, AC008438.2, CD72, ATAT1, CHMP5, FSD1L, PRP4K, CENPW, PAEP, NGFR,
MINPP1, ENSG00000237879, PSMD8, MSMO1, AC051649.1, OSCAR, KDM1B, RAPGEF3, PALLD, GPKOW, KIAA1143, GEMIN6, GABPB1, ENSG00000180610, GGT1, DHRS1, RINL, ENSG00000259609, GAA, ONECUT2, NAA15, MRPL43, ENSG00000270419, SAMD13, RAB8B,
EFCC1, DIP2C, CUEDC2, HSD11B1L, IFFO1, EARS2, ENSG00000236698, IRF3, AC000035.1, ERCC6L, RYR3, TIMM13, HHIP-AS1, FBXW5, ENSG00000273908, ARHGEF2-AS1, GRPR, SPAST, RBM10, AL513327.1, VWA8-AS1, ENSG00000269755, SFT2D1, WDR45B, ZSWIM3,
OPRK1, ZDHHC4, ENSG00000282950, HACD4, JUN, LPGAT1, HLA-DMB, ING4, PICART1, MON1B, TMEM273, HRK, TDRD3, RPS3, SIAH1, AP2A2, WDR41, Z99943.1, ST3GAL5, ATMINP1, TRMT13, YARS1, SSBP1, VEZF1, RXRA,
RN7SL784P, MID1, AGK-DT, ENSG00000255145, PABPC1, PSTK, RSPH14, ENSG00000236318, MIR4435-1, TMEM134, TNKS2-DT, DDOST, ENSG00000248668, RPS3A, MED27, ITGB1, PDHA1, ENSG00000233275, ATP6V0B, SERPINB9, AKR1D1, UNG, PCGF5, ENSG00000233509, ARL5B,
DBP, SLBP, SNCB, ENSG00000245958, GLIS1, TUT1, IQCH, SLC12A7, ZFYVE26, DNAI4, GLYCTK, GOLGA7B, CYP4V2, TIMM10, ALDH1B1, PSMD4, PAK2, ZNF224, YTHDF2, POU2F2, SEMA6A, EMC7, RXYLT1, SUCLA2, ENSG00000283403,
CDIN1, SRP14, AL133551.1, LINC01503, ATOH8, RNF187, MRPL20, ENSG00000228323, ENSG00000234026, NCOA3, PRDM12, ITGA3, ENSG00000214900, INKA2, CABCOCO1, ENSG00000223396, UBL7, SYPL1, ZNF175, RHBDL1, ATP5F1E, CXorf58, BOD1, WIZ, MPC1,
VPS9D1-AS1, PTEN, ANKRD31, FBLN2, SNX6, MKI67, TMEM217, SLC35B2, SLC25A35, ENSG00000259098, FAM171A2, XPNPEP1, ADHFE1, ENSG00000260774, ENSG00000279791, SMCHD1, ATP6V1H, AC115102.1, BROX, CFAP410, PDLIM4, AC010654.1, TGIF1, ADAMTS18, VPS37B,
TRPV3, ENSG00000272693, ATG101, AC133106.1, BRD1, SRSF6, PPID, PIH1D2, BTK, SPPL2B, FASTKD2, MCF2L, RNF139-DT, MCM3, NAGPA-AS1, PPP6R2, DISC1, CDCA5, CCDC59, THAP2, MIPOL1, AC009093.4, CFAP119, ASB18, PEMT,
XYLB, CXorf38, BZW2, GNA13, RUFY2, RPS26, DMC1, RUNX2, KCNN3, PLCD1, LY6G5C, DHRS13, ACIN1, NREPP2, EIF3F, RNU6-456P, CRIM1, RNF141, CIRBP, FBXW7, PTCD3, ZFAND2A-DT, DKFZP434A062, LYSMD1, ENSG00000276528,
CYP26C1, FBXL13, NTRK1, COPB2, BCDIN3D, PLEKHH3, CDKN1B, BCAM, HMGXB4, SLC38A3, ENSG00000258179, RFK, FXR1, CD163L1, PRKAG2, ENSG00000227262, ENSG00000242337, CDC42EP4, AC245140.2, HIST1H3B, AGRN, NLGN1, ENSG00000255508, C19orf48P, POLR1G,
ENSG00000251537, PPP2R2C, ARL13B, PLPP3, GEM, WDR73, GRB14, SLC13A3, C11orf58, AFF1, SNRPA1, TCEAL4, CENPP, ENSG00000269476, TMSB15B, UQCC3, ENSG00000230918, MEIS3, HMGB3, KLHDC2, AC093512.1, ENSG00000225931, TWSG1-DT, BCRP8, FAM20B,
DPY19L1, ENSG00000257379, KCNH4, SLC37A2, RNU6ATAC, PDSS1, RBSN, ENSG00000267477, TGFB1, CMKLR2, ACTG1, GTF2E1, CEP43, WDR83, AP001267.1, TAB2, PPCS, ENY2, AC104695.4, RPL10L, AL132642.1, TTC38, ZNF773, DEK, NUTM2A-AS1,
ITGB8, PPIF, FAM193A, PHLDB1, SPSB4, ENSG00000259003, FAHD1, GPAT4, ENSG00000154874, CEP135, AC245041.2, RABL3, PER1, EIF3J, MTA1, OLA1, CHEK1, ANTXR1, MAN1C1, WDR7, MAP4K3-DT, INTS8, UBAP1L, NCDN, DPP9,
GIPC3, DEPDC4, ENSG00000259577, VSNL1, ENSG00000220960, CHAF1A, GDNF, IRF9, CEP41, RBM22, OSGIN1, METTL25B, PDPK1, TSACC, TEX56P, LINC02872, CALHM6, ROSSALIND, EPOR, APOO, INTS5, ENSG00000254692, CHCHD7, TMEM11, SCRIB,
FAM169BP, GMEB1, PPP4R2, BLZF1, MBD4, HSPE1-MOB4, C2orf78, DCTN3, AC006441.1, AL513314.2, MEPCE, TMEM98, ZEB2, ANXA2, CKAP2-DT, HYMAI, RIC8A, SLC10A3, ENSG00000262670, SEPTIN7P2, SLC6A12-AS1, MYO1F, COX20, UBALD1, CHROMR,
NAT9, ENSG00000233858, EXOSC7, CACNA2D4, AC090115.1, SLC5A10, ENSG00000260927, MROH6, GPC6, ZNF823, PRR23A, TMEM9, AC011474.2, ATP5PD, DBR1, PPEF1, ENSG00000227482, H4C2, ENSG00000166848, RAB11B, DUSP18, ENSG00000230658, DRC5, ENOSF1, POLG,
RNA5SP146, MIR3193, ZBED3-AS1, ENSG00000228121, RCSD1, ENSG00000260549, ENSG00000267653, CEP152, MAPK11, LINC01359, EPCAM, METTL6, NCAM1-AS2, CDK17, TMEM165, ENSG00000259060, LYST, NR1H3, BLOC1S3, HSPD1, HPS3, ENSG00000165121, RBBP9, ENSG00000255427, SIN3B,
GNL2, ENSG00000167807, MNX1, MTBP, ABCF2, AL353771.1, EPCIP-AS1, VPS28, LOC115308161, RPS27L, DGKD, RESP18, BBS10, TOP3B, ENSG00000213888, LOC100421259, ENSG00000237263, GIT2, FRS3, BLTP2, VPS72, RGMB, RAB2B, UTP4, TMEM208,
CDK2AP2, LINC02899, POLR3E, ENSG00000225850, VWA8, NARS1, CDC37, ENSG00000223398, PPP5D1P, AC004839.2, PKD2, AP3D1, TMEM272, ENSG00000213082, TMEM256, ALKBH5, RPL23AP85, MMP25, CNST, ZFX, MIR7-3, MARVELD2, SBNO2, GPRC5A, MTA3,
PURB, KIF22, ZNF358, HES1, C5orf24, AL500522.1, GPR137B, ALG10, KCP, PFN3, OGFR, OGDH, AL513320.1, ENSG00000261727, MAP3K7, WNT2, KARS1, AC073343.2, ZSWIM4, NFKBIL1, ZNF322, ZNF225-AS1, MRPS30, SIGLECL1, RNF185,
MZT2A, ENSG00000277922, C17orf107, ZNF891, SIRT4, SEMA5B, CLDN10, ENSG00000280155, L3MBTL1, MFF-DT, ZFAND1, ZNF470, TTLL1, POGK, E2F5, SERINC3, IFRD2, MSLNL, MIR618, RALGAPA2, SAAL1, COPS5, BTG1, TIGD7, AC020659.2,
PTTG1, TLCD3B, INSIG1, EXT1, ZG16B, MAGIX, GRIN1, MED4, NSMCE3, THYN1, SDCBP, CTPS1, ARFGEF1, GP6, PSD3, AC114730.2, NEK11, CALR3, TNFRSF14, AC092807.1, WWTR1-AS1, PNPLA8, MIF4GD-DT, RAP1GDS1, AC013394.1,
AJ003147.2, ENSG00000231920, CCNB3, TRA2A, CTDSPL, REST, ENSG00000239831, RFC4, PYGO1, TPMT, TEAD1, GTF3C1, ZNF226, ARRDC3-AS1, PITPNB, DEF8, GPR199P, AC135050.5, SDHD, UBE2O, APTX, AL442128.2, TTC39B, ENSG00000259375, CLK4,
ENSG00000230185, TFDP3, AC092120.1, CCDC117, RPS15P2, PPP6C, CTPS2, AC003991.1, HNRNPH1, HMX1, PRKCD, CCNJL, LOC124904154, SERPINB8, RPGRIP1L, DCDC1, AC134312.6, SMUG1, FAM47E-STBD1, KCTD19, S100A1, ENSG00000280893, ENSG00000241907, WBP1, AL360270.3,
MLLT10, RARRES2, TTC17, LNX1, PODXL, DHX29, PIK3C2G, AC004817.3, TTC4, SBDSP1, GALNT14, FRMD6, MALL, BAG2, MSANTD2-AS1, SLFN11, AC004233.1, MYO18B, BICRA-AS2, LINC00567, RN7SKP241, KIAA2013P1, PEG10, ENSG00000223653, EPB41L3,
BTF3L4, ENSG00000260874, ZNFX1, AL031848.1, PRECSIT, ABRAXAS1, AL512598.1, INHBA, PSMA6, ZNF559, KDM4B, STRN4, CLTC, AIP, SRPK2, LY6E, AC009102.2, SMG7-AS1, PPP1R14A, BEND6, ZNF790-AS1, GPS2, CROCCP2, NCOR2, LOC124904695,
ZNF354A, PIAS3, ZNF160, ZNF587B, CDCA2, ZC3HC1, ACY1, PA2G4, SH3BP1, GTPBP2, PPFIA1, AC015712.7, ENAH, DEDD, DCDC2C, ENSG00000279613, GVQW3, LHPP, C8orf88, ZSWIM8, PCYOX1, SPESP1, SF3B4, LYRM4, MYO19,
LINC01205, ERCC6L2, DNAJB5, SAP130, MPPED1, ENSG00000228432, TBCEL, FAXC, PRKDC, SRSF3, CD46P1, KIAA0319L, FSIP2, TCF4, C1QTNF6, ENSG00000267047, ENSG00000280287, ENSG00000225169, COG7, WHR1, ADAM9, SF3B1, MIR3678, SNORD23, INTU,
SNX17, SPRING1, CATIP, DDX11L2, ENSG00000158169, NGDN, ENSG00000279212, REV3L, LOC375196, FAM53B, TPT1P5, TVP23C-CDRT4, MIR6853, PEDS1, FIRRE, ENSG00000237039, DOCK1, NAP1L1, JRK, ENSG00000254929, RBAK, SLC29A4, UPF1, AC063977.6, ENSG00000272734,
IPO9, BSDC1, REPS1, TCF7, DENND4C, SLC2A5, HEATR5A, LINC01109, LINC01944, MRPL50, ENSG00000228393, AC115618.1, ABCB6, RING1, NUDT3, BTRC, ELF2, SPTAN1, ENSG00000186448, XRRA1, DERA, SLC9A5, C19orf38, FAM151B, GPRIN1,
ENSG00000255093, ANKS3, KASH5, C5AR1, H2BC26, ZNF250, AL731577.2, H3C11, FGF1, HECTD3, UBA2, RNF166, KRT19P2, ZNF649-AS1, ZNF628, AC010997.2, VPS54, TTYH3, PCDH10, BST2, TRPC4AP, ENSG00000237021, LOC124904701, NDUFB11, DHX9,
AC139493.2, MAP4K2, ENSG00000276805, AC074286.1, DNAJC25-GNG10, SRRM3, ABCA3, AC013565.3, PRPF3, FAM3B, FLII, NUDT11, RAD21, MDM2, ENSG00000280426, RAB30-DT, ENSG00000272410, ENSG00000282278, SUSD6, LOC105377203, ENSG00000283563, LINC02709, UBR2, FMR1, GOLGA4-AS1,
SBNO1-AS1, FIG4, ENSG00000279886, ENSG00000226054, LINC01192, ENSG00000278887, VHL, DNAJA3, MZF1, AIFM1, CENPVL3, NRDE2, JMJD1C, LRRC23, LPXN, MOCS3, ENSG00000115239, GNB5, SNORD58B, H2BC16P, OGFOD3, ENSG00000235290, WARS2, SMNDC1, AC079384.1,
FBXO43, S100PBP, PNISR, MYO5B, GDPGP1, AANAT, AP001267.2, MRPL24, FADS1, HEMK1, FTCDNL1, VPS33A, TDP1, MSLN, THRB, ENSG00000259275, NPLOC4, ENSG00000105793, UBE2T, ENSG00000270435, FKBP1A, MIR17HG, ENSG00000254332, DMWD, HSF5,
SRP68, RPS13, ZNHIT1, COA3, ENSG00000255339, BTBD19, RAP1A, TMEM181, AC078929.1, NUP214, SRRT, SWI5, EGLN2, SLC11A2, UTP25, RAB28, HCG18, TTLL6, RELT, SLC35B4, AAMDC, CYB5B, CFAP184, TBC1D24, AC083900.1,
UBAP1, U2AF2, MPP7, GJA4, LOC124903956, AL450469.1, LOC105274304, SNORA78, SIRAL1, ZNF607, DCTPP1, POFUT3, MYOM2, PRRT1, ENSG00000234494, LINC01606, ANKDD1B, UQCRFS1-DT, ERCC8, MISO1, PTBP1, ACTBL2, RPS15AP11, GRN, MOGS,
KCTD18, ZC3H7A, AGPAT5, DNAJB4, PNMA8C, CYB5A, DMAC2L, SNTB2, STK32B, NUF2, RNF169, NCAPD2, ENSG00000124224, TUBB2A, ENSG00000267648, TCOF1, MIA2, ENSG00000263307, BBS2, EPB41, RSBN1, LINC00958, SNORA24, MTSS1, N4BP2L2,
MBOAT7, PPAN-P2RY11, NOP2, TIGD4, SNAP23, C1QBP, RPS2, RB1-DT, IPO4, DENR, TMEM106A, TNKS2, TAF7, AC002310.4, ZFAND6, AKAP13, FAM131B-AS2, AKAP9, RCN2, ENSG00000272172, TMEM18, LOC100130548, PHYKPL, PRPF8, ZC3H15,
AL136301.1, OVOL2, TEX50, NME2, PNMA5, THAP5, CEBPZ, COPZ1, DMTF1, CCT8, PTH1R, ZNF236, PARD3B, AL023803.3, ENSG00000280035, PSMD2, SELENOP, CDC26, ETV1, CREBRF, CD164, KAT8, CRIP1, SYF2, SH2D7,
CFAP69, ENSG00000272086, TMEM169, TMED3, TFG, GGACT, RAG1, ADSS1, PTCH2, PRDM6, DHX30, BPNT1, CYB5R2, CCDC32, SGTA, AC020910.5, KCNG1, GON4L, SEPTIN7P9, NOTCH1, NRSN2, CCDC28A-AS1, CLSTN1, ZNF619, RNH1,
SLC30A6-DT, GGH, CNPPD1, MVK, NUAK1, LINC00454, RIMS3, SGK1, NET1, ASB15-AS1, RPL13, SSPN-AS1, BNC1, PASK, ZNF274, PDE4DIP, LRRC8D, CCDC150, COPS4, RFX5, AGXT, MAEL, HMX2, ENSG00000228801, ZMYM5,
NBR2, PUS1, CNTRL, HYCC2, ENSG00000270604, ZNF180, MARF1, ZNF598, CIP2A, AC105105.1, LINC01635, RNF138, HASPIN, METTL25, ENSG00000257327, PJA1, AC114803.1, POLR1HASP, EFHB, LINC02980, ZNF573, PRPF31, PPP1R36, RANGAP1, AP5S1,
CFAP299, DDAH1, ZNF793, YTHDF1, EMSY-DT, ADPRS, ZNF786, INPPL1, MRPL37, DDIAS, NEIL3, RNU6-826P, NR3C2, PNKP, EN2-DT, RFX1, CEP295, PKP3, MAPKAPK5-AS1, ENSG00000272145, CCDC183, TECR, Z93241.1, IQUB, MAP3K15,
ENSG00000251583, MPV17, NUDT16-DT, TSNAX-DISC1, PACS1, EPHA10, CTR9, EVI2A, ZNF780A, ZBTB4, GJC1, EFCAB7, ZNF566, RBM5, TRMT11, KLHL28, UBE2N, E2F4, F3, ENSG00000259630, MAFTRR, PRDM16-DT, CDK5RAP2, SBDS, TSR2,
RPS6, ENSG00000237637, SARAF, AC087623.3, WDTC1, WEE1, IFT140, SRPRA, SMAD7, SFMBT1, GLIS2, C10orf95-AS1, GCSH, WDR55, PARGP1, TSSC4, UQCC5, KIF14, NRSN2-AS1, AC003092.1, FAM117B, MCM7, POLD2, DOHH, CREB3L2,
LAGE3, SSH2, ENSG00000278400, ABCB9, AC064801.1, BEX2, RHOBTB2, SUN3, PTGR1, MED11, LNX2, ST20-MTHFS, AC093904.1, RCAN1, ENSG00000237298, PTGES3L, ENSG00000248587, AC078852.2, C19orf47, ENSG00000254973, ZCCHC18, SULT1A1, WAPL, HLCS, AP005264.1,
ENSG00000225969, HOXC10, RDM1, KLF7, SEC31A, CDRT15P3, SLC20A2, VTN, ENSG00000232296, PERP, ENSG00000261420, FZD1, TBXA2R, GPAT3, TBXT, PEBP4, SMARCA4, IRF2BP1, ENSG00000267559, ZFYVE28, ENSG00000241721, XBP1, WNT9B, NPM3, PTOV1P1,
CCSAP, ESCO2, ARMH1, ST3GAL4, TGFB1I1, MIR1915, MAPK13, TERF1, DLK1, ERICH2, KMT2A, BRMS1L, PDCD11, LMAN2L, ST3GAL1, HERPUD2, DCTN1, ZNF559-ZNF177, ACTR2, ZNF30, BMP1, MIR6068, MIRLET7IHG, KIF15, HDAC4,
ENSG00000243243, ASIC3, COQ10A, RPA2, AC074327.1, MIR4512, MIEN1, COG3, TARS2, LOC388282, PCNX4-DT, PPP1R9B, SHBG, SRPX2, ITPR2, ENSG00000280852, KRT8, NIPSNAP2, CST6, ENSG00000272645, NVL, BLOC1S2, ENSG00000228043, NACA, SERPINB1,
ENSG00000267986, COMMD9, BAZ2A, GRAMD1C, CYP26A1, GALK2, FRAT2, SCARNA16, WNT5B, TXK, AC004637.1, ENSG00000251161, UQCRC2, ENSG00000250900, HSF2BP, ENSG00000180071, ERICH1, STAP2, USP40, TM6SF1, PLPP6, DDX46, ENSG00000273345, ERBB3, MINDY1,
GABARAPL1, PNPLA3, POLR2M, ZNF75A, AL358933.1, SIRT6, USP1, AL136982.7, SIL1, CPNE8, ENSG00000251131, OST4, BMF, AC009065.1, SHLD1, CYB561A3, SF3B2, GPR75, FAM111A, MIAT, SPMIP5, CDK11A, ENSG00000273596, RGS3, SDC2,
CSRNP2, AASDHPPT, ENSG00000237436, AC004771.3, PRTFDC1, RCHY1, ZNF488, CRYGN, ARFRP1, CYKILR, ZSWIM7, ENSG00000269307, SLX9, HOMER2, ALDH3A1, INKA1, ZFYVE21, H2AC15, ENSG00000224467, MIR3195, LOC101930028, ADAM15, PARS2, NKX6-2, ENSG00000283000,
PRR12, KIAA0319, NDUFA5, ENSG00000228065, FAM220A, DCLRE1B, PMS2P7, VTRNA1-3, LOC124900375, ATPAF1, PCOLCE2, ENSG00000268364, GNPDA1, ASB6, ENSG00000228816, ARFGEF3, THEM6, MIA2-AS1, ENSG00000259755, RNA5S13, VSIR, MPND, KRTAP5-AS1, ENSG00000231909, KANSL3,
GPX1, AC004233.2, RFWD3, CRIPT, EFNA5, MNT, CBX5, SBK1, LOC124901355, MAPK8IP3-AS1, ENSG00000259349, ADCY4, ENSG00000257135, MIR5087, IRAK3, GTF2A1-AS1, NGLY1, RRM2B, RFFL, JMJD6, UBQLN1-AS1, FBXO24, ENSG00000260219, ST6GALNAC2, ENSG00000236255
